Organism: Homo sapiens
Source: TISSUES (Jensen lab), knowledge channel; confidence from 1 to 5 (part 1 of 3)
Aspect: BrendaTissueOBO

Genes annotated directly: confidence 4, UniProtKB-RC (8559):
61E3.4.4-001, A1A525_HUMAN, A1BG, A2ABN6_HUMAN, A8K854_HUMAN, AACS, AADAT, AAGAB, AAK1, AAMDC, AAMP, AANAT, AARS2, AARSD1, AASDH, AASDHPPT, ABAT, ABCA2, ABCA3, ABCA4, ABCA5, ABCA8, ABCB1, ABCB6, ABCB8,
ABCB9, ABCC1, ABCC4, ABCC5, ABCC8, ABCD1, ABCD2, ABCD3, ABCF3, ABCG1, ABCG2, ABCG4, ABHD1, ABHD12, ABHD13, ABHD14A, ABHD17A, ABHD17B, ABHD3, ABHD5, ABHD6, ABHD8, ABI1, ABI2, ABL1,
ABL2, ABLIM2, ABLIM3, ABR, ABTB2, ABTB3, ACACA, ACAD10, ACAD8, ACADL, ACADM, ACADVL, ACAP2, ACAP3, ACAT1, ACAT2, ACBD3, ACBD4, ACBD7, ACE, ACE2, ACER3, ACES_HUMAN, ACIN1, ACLY,
ACO2, ACOT11, ACOT13, ACOT2, ACOT4, ACOT7, ACOT8, ACOT9, ACOX1, ACP1, ACP2, ACP5, ACP6, ACP7, ACSBG1, ACSF2, ACSF3, ACSL6, ACSM5, ACSS1, ACTB, ACTG1, ACTL6A, ACTL6B, ACTL7B,
ACTL8, ACTN1, ACTN2, ACTR10, ACTR1A, ACTR1B, ACTR3, ACTR3B, ACTR5, ACTR6, ACTR8, ACTRT3, ACVR1B, ACVR2A, ACVR2B, ACVRL1, ACY1, ADA, ADA2, ADAD1, ADAD2, ADAM11, ADAM22, ADAM23, ADAM28,
ADAMTS1, ADAMTS13, ADAMTS16, ADAMTS18, ADAMTS3, ADAMTS4, ADAMTS5, ADAMTS6, ADAMTS9, ADAMTSL2, ADAMTSL3, ADAMTSL5, ADAR, ADARB1, ADARB2, ADAT1, ADCK5, ADCY1, ADCY2, ADCY3, ADCY6, ADCY8, ADCY9, ADCYAP1, ADCYAP1R1,
ADD1, ADD2, ADGRA1, ADGRA2, ADGRB1, ADGRB2, ADGRB3, ADGRD1, ADGRF3, ADGRF5, ADGRG1, ADGRL1, ADGRL2, ADGRL3, ADGRV1, ADH1A, ADH1B, ADH4, ADHFE1, ADI1, ADIPOR2, ADM, ADM2, ADNP, ADNP2,
ADO, ADORA1, ADORA2A, ADORA2B, ADORA3, ADPGK, ADPRH, ADRA1A, ADRA1B, ADRA1D, ADRA2A, ADRA2C, ADRB2, ADRM1, ADSL, AEBP1, AEBP2, AFAP1, AFAP1L2, AFDN, AFF2, AFF4, AFG2A, AFM, AFP,
AFTPH, AGAP1, AGAP3, AGAP5, AGBL4, AGFG2, AGL, AGO2, AGO4, AGPAT3, AGPAT4, AGPAT5, AGRN, AGT, AGTPBP1, AGTR1, AGTRAP, AHCYL1, AHCYL2, AHDC1, AHNAK2, AHRR, AHSA1, AHSA2P, AHSG,
AIDA, AIF1L, AIFM1, AIFM2, AIFM3, AIM2, AIP, AJAP1, AK2, AK4, AK5, AK8, AK9, AKAIN1, AKAP1, AKAP10, AKAP11, AKAP12, AKAP13, AKAP6, AKAP7, AKAP8, AKAP8L, AKAP9, AKIRIN2,
AKNA, AKNAD1, AKR1B1, AKR7A2, AKT3, ALAD, ALB, ALCAM, ALDH18A1, ALDH1L1, ALDH2, ALDH4A1, ALDH5A1, ALDH6A1, ALDH7A1, ALDH9A1, ALDOA, ALDOC, ALG1, ALG10, ALG1L1P, ALG3, ALG6, ALK, ALKBH3,
ALKBH4, ALKBH5, ALKBH8, ALLC, ALMS1, ALOX12B, ALOX15, ALOX5, ALOXE3, ALPK1, ALPK3, ALPL, ALX1, ALX3, ALX4, AMBRA1, AMER2, AMER3, AMH, AMIGO1, AMOT, AMOTL1, AMOTL2, AMPD2, AMPD3,
AMPH, AMT, AMY2B, AMZ1, AMZ2, ANAPC10, ANAPC11, ANAPC15, ANAPC2, ANAPC4, ANAPC5, ANGEL1, ANGPT2, ANGPTL5, ANK1, ANK2, ANK3, ANKDD1A, ANKFY1, ANKH, ANKHD1, ANKIB1, ANKLE2, ANKMY1, ANKMY2,
ANKRD12, ANKRD13D, ANKRD17, ANKRD24, ANKRD26, ANKRD28, ANKRD34A, ANKRD34B, ANKRD37, ANKRD50, ANKRD54, ANKRD6, ANKRD7, ANKS1B, ANKS6, ANO10, ANO3, ANO4, ANO8, ANOS1, ANP32A, ANP32E, ANTXR1, ANTXR2, ANXA6,
AOC3, AOPEP, AP1AR, AP1B1, AP1G1, AP1S1, AP1S2, AP1S3, AP2A2, AP2B1, AP2M1, AP3B2, AP3D1, AP3M2, AP3S1, AP3S2, AP4B1, AP4M1, AP4S1, AP5B1, AP5M1, AP5Z1, APAF1, APBA2, APBA3,
APBB1, APBB2, APBB3, APC, APC2, APEX1, APH1B, API5, APLN, APLNR, APLP1, APLP2, APOA1, APOA4, APOBEC2, APOBEC3A, APOBEC3H, APOC3, APOD, APOE, APOH, APOL2, APOLD1, APOO, APP,
APRG1, APTX, AQP1, AQP11, AQP4, AQR, AR, ARAP1, ARAP2, ARAP3, ARB2A, ARCN1, AREG, AREL1, ARF1, ARF3, ARF4, ARF5, ARF6, ARFGAP1, ARFGAP2, ARFGEF1, ARFGEF2, ARFGEF3, ARFIP1,
ARFRP1, ARG2, ARHGAP17, ARHGAP19, ARHGAP20, ARHGAP21, ARHGAP22, ARHGAP23, ARHGAP24, ARHGAP26, ARHGAP28, ARHGAP29, ARHGAP31, ARHGAP32, ARHGAP33, ARHGAP35, ARHGAP36, ARHGAP39, ARHGAP44, ARHGAP45, ARHGAP5, ARHGDIA, ARHGDIB, ARHGDIG, ARHGEF10,
ARHGEF10L, ARHGEF11, ARHGEF12, ARHGEF15, ARHGEF16, ARHGEF17, ARHGEF18, ARHGEF2, ARHGEF25, ARHGEF26, ARHGEF28, ARHGEF3, ARHGEF33, ARHGEF4, ARHGEF6, ARHGEF7, ARHGEF9, ARID1A, ARID1B, ARID2, ARID3B, ARID4B, ARIH1, ARIH2, ARK2C,
ARL1, ARL10, ARL13B, ARL16, ARL17A, ARL17B, ARL2, ARL2BP, ARL3, ARL4A, ARL4C, ARL4D, ARL5A, ARL6IP4, ARL6IP5, ARL6IP6, ARL8A, ARL8B, ARMC3, ARMC6, ARMC9, ARMCX2, ARMCX3, ARMCX4, ARNT,
ARNT2, ARPC2, ARPC3, ARPC4, ARPC4-TTLL3, ARPC5L, ARPIN, ARPIN-AP3S2, ARPP19, ARPP21, ARRB1, ARRB2, ARRDC2, ARRDC3, ARSB, ARSF, ARSG, ARSK, ART4, ARTN, ARV1, ASAH1, ASAP1, ASAP2, ASAP3,
ASB1, ASB12, ASB16, ASB3, ASB6, ASB7, ASB8, ASB9, ASCC1, ASCL1, ASF1A, ASH1L, ASH2L, ASIC1, ASIC2, ASIC3, ASIC4, ASL, ASMT, ASMTL, ASPA, ASPDH, ASPH, ASPHD1, ASPHD2,
ASPM, ASPNAT, ASPSCR1, ASRGL1, ASTE1, ASTN1, ASTN2, ASXL1, ASXL2, ASXL3, ATAD1, ATAD2, ATAD2B, ATAD3A, ATAD3B, ATAD3C, ATCAY, ATF2, ATF3, ATF5, ATF7, ATF7IP, ATG101, ATG12, ATG13,
ATG14, ATG16L1, ATG16L2, ATG2A, ATG3, ATG4B, ATG4C, ATG5, ATG7, ATG9A, ATIC, ATL1, ATL2, ATL3, ATM, ATMIN, ATN1, ATOH8, ATOSB, ATP10A, ATP10B, ATP10D, ATP11A, ATP11B, ATP11C,
ATP12A, ATP13A1, ATP13A2, ATP13A4, ATP1A1, ATP1A2, ATP1A3, ATP1B2, ATP1B3, ATP2A2, ATP2B1, ATP2B2, ATP2B4, ATP2C1, ATP2C2, ATP4A, ATP5F1A, ATP5F1B, ATP5F1D, ATP5F1E, ATP5MC1, ATP5MC3, ATP5ME, ATP5MG, ATP5PB,
ATP5PD, ATP5PO, ATP6AP1, ATP6AP1L, ATP6AP2, ATP6V0A1, ATP6V0A2, ATP6V0C, ATP6V0D1, ATP6V0E2, ATP6V1A, ATP6V1B2, ATP6V1C1, ATP6V1D, ATP6V1E1, ATP6V1E2, ATP6V1F, ATP6V1H, ATP7B, ATP8A1, ATP8A2, ATP8B2, ATP8B4, ATP9A, ATP9B,
ATPAF1, ATR, ATRAID, ATRIP, ATRN, ATRNL1, ATRX, ATXN1, ATXN10, ATXN2L, ATXN3, ATXN7L3, AUP1, AURKC, AUTS2, AVIL, AVPI1, AVPR2, AXIN2, AZIN1, AZIN2, B2R5R8_HUMAN, B3GALNT2, B3GALT2, B3GALT6,
B3GAT1, B3GAT2, B3GAT3, B3GNT2, B3GNT4, B3GNT5, B4DF76_HUMAN, B4DIM8_HUMAN, B4DLE8_HUMAN, B4DMQ9_HUMAN, B4E0Y9_HUMAN, B4GALNT1, B4GALNT4, B4GALT3, B4GALT5, B4GALT6, B5MC82_HUMAN, B7Z8C9_HUMAN, B7Z8R9_HUMAN, BAALC, BABAM1, BACC1, BACE1, BACH2, BAG3,
BAG4, BAG5, BAHD1, BAIAP2, BAIAP3, BAK1, BAMBI, BANF1, BANK1, BAP1, BARD1, BARHL1, BASP1, BAX, BAZ2A, BAZ2B, BBIP1, BBOF1, BBOX1, BBS10, BBS12, BBS7, BBS9, BCAM, BCAN,
BCAS1, BCAS2, BCAS3, BCAT1, BCAT2, BCCIP, BCHE, BCKDHB, BCL11A, BCL2L10, BCL2L2, BCL2L2-PABPN1, BCL7A, BCL7C, BCL9L, BCLAF1, BCLAF3, BCO2, BCOR, BCORL1, BCR, BCS1L, BDH2, BDNF, BDP1,
BECN1, BEGAIN, BEND6, BEND7, BEST1, BET1, BEX1, BEX3, BEX5, BFSP2, BGN, BICD1, BICD2, BID, BIN1, BIRC6, BIRC8, BKGD, BLCAP, BLMH, BLOC1S1, BLOC1S3, BLOC1S6, BLTP1, BLTP2,
BLVRA, BLVRB, BMAL1, BMAL2, BMP1, BMP10, BMP2K, BMP7, BMP8B, BMPER, BMPR1B, BMPR2, BNIP2, BNIP3, BNIP3L, BOC, BOD1L1, BOLA2, BOLA2B, BOLL, BOP1, BORCS8, BORCS8-MEF2B, BPIFB2, BPIFB3,
BPIFB4, BPTF, BRAF, BRAP, BRCA1, BRCC3, BRD7, BRD8, BRD9, BRDT, BRF1, BRF2, BRI3, BRICD5, BRINP1, BRINP2, BRINP3, BRIX1, BRK1, BROX, BRPF1, BRPF3, BRSK1, BRSK2, BSCL2,
BSN, BST1, BTBD1, BTBD10, BTBD2, BTBD3, BTBD7, BTBD9, BTD, BTN2A1, BTN2A2, BTN3A1, BTNL9, BTRC, BUB1B, BUB3, BUD13, BZW1, C11orf52, C11orf68, C11orf87, C12orf57, C14orf119, C14orf132, C14orf180,
C15orf61, C17orf67, C19orf12, C19orf47, C1D, C1GALT1C1, C1orf115, C1orf174, C1orf35, C1orf52, C1QB, C1QC, C1QTNF2, C1QTNF3, C1QTNF4, C1QTNF5, C1QTNF8, C1QTNF9, C1QTNF9B, C1S, C20orf141, C2CD2, C2CD2L, C2CD3, C2CD4C,
C2CD4D, C2CD5, C2orf15, C3orf18, C3orf80, C4A, C5AR1, C5AR2, C6orf120, C6ORF50, C6orf62, C7, C9orf72, CA10, CA11, CA4, CA8, CAAP1, CAB39, CABIN1, CABLES1, CABP1, CABP7, CABS1, CABYR,
CACFD1, CACHD1, CACNA1A, CACNA1B, CACNA1C, CACNA1E, CACNA1G, CACNA1I, CACNA2D1, CACNA2D2, CACNA2D3, CACNB1, CACNB2, CACNB3, CACNB4, CACNG2, CACNG3, CACNG4, CACNG5, CACNG7, CACNG8, CACYBP, CADM1, CADM2, CADM3,
CADM4, CADPS, CADPS2, CALB1, CALB2, CALCB, CALCOCO1, CALCOCO2, CALCR, CALCRL, CALD1, CALHM1, CALHM2, CALM1, CALM2, CALM3, CALN1, CALR, CALU, CALY, CAMK2A, CAMK2B, CAMK2D, CAMK2G, CAMK2N2,
CAMK4, CAMKK1, CAMKK2, CAMKMT, CAMKV, CAMLG, CAMSAP1, CAMSAP2, CAMSAP3, CAMTA1, CAMTA2, CAND1, CAND2, CANT1, CANX, CAP1, CAP2, CAPN10, CAPN11, CAPN12, CAPN15, CAPN5, CAPRIN2, CAPS, CAPS2,
CAPZA2, CAPZB, CARD8, CARHSP1, CARM1, CARMIL3, CARNS1, CARS1, CARTPT, CASD1, CASK, CASKIN1, CASKIN2, CASP10, CASP14, CASP2, CASQ2, CASR, CAT, CATIP, CATSPER2, CATSPER3, CATSPERQ, CAV1, CBARP,
CBFA2T2, CBFA2T3, CBFB, CBLN1, CBLN2, CBLN4, CBR1, CBR3, CBS, CBX1, CBX3, CBX4, CBX7, CBY1, CC2D1A, CC2D1B, CC2D2A, CCAR1, CCAR2, CCBE1, CCDC106, CCDC116, CCDC120, CCDC125, CCDC126,
CCDC136, CCDC14, CCDC167, CCDC174, CCDC180, CCDC184, CCDC3, CCDC30, CCDC40, CCDC6, CCDC62, CCDC66, CCDC77, CCDC78, CCDC8, CCDC80, CCDC88A, CCDC88B, CCDC89, CCDC92, CCKAR, CCKBR, CCL1, CCL13, CCL15,
CCL15-CCL14, CCL3L1, CCL3L3, CCL4L1, CCL4L2, CCL5, CCM2, CCN3, CCN5, CCNA1, CCNA2, CCNB1IP1, CCNB2, CCND1, CCNDBP1, CCNG1, CCNG2, CCNH, CCNI, CCNJ, CCNJL, CCNK, CCNL1, CCNL2, CCNO,
CCNT2, CCNY, CCP110, CCPG1, CCR7, CCRL2, CCS, CCSAP, CCSER2, CCT2, CCT3, CCT4, CCT5, CCT6A, CCT7, CCT8, CCT8L2, CCZ1, CCZ1B, CD14, CD164, CD200, CD226, CD248, CD2BP2,
CD320, CD4, CD44, CD47, CD55, CD80, CD81, CD83, CD84, CD86, CD99, CD99L2, CDADC1, CDC14A, CDC16, CDC23, CDC25B, CDC26, CDC34, CDC40, CDC42, CDC42BPA, CDC42EP2, CDC42EP3, CDC42EP4,
CDC42SE2, CDC45, CDC50A, CDC5L, CDC6, CDCA3, CDCP2, CDH1, CDH11, CDH12, CDH13, CDH17, CDH18, CDH2, CDH22, CDH23, CDH3, CDH4, CDH5, CDH6, CDH8, CDHR1, CDIP1, CDK10, CDK12,
CDK13, CDK14, CDK15, CDK16, CDK17, CDK18, CDK19, CDK3, CDK5, CDK5R1, CDK5R2, CDK5RAP2, CDK5RAP3, CDK6, CDKL1, CDKL2, CDKN2C, CDO1, CDON, CDR2, CDS1, CDS2, CDT1, CEBPD, CEBPE,
CECR2, CELA1, CELF1, CELF2, CELF3, CELF4, CELF5, CELF6, CELSR2, CELSR3, CEMIP, CEMIP2, CEMP1, CEND1, CENPK, CENPM, CENPN, CENPT, CEP104, CEP120, CEP126, CEP131, CEP135, CEP152, CEP162,
CEP164, CEP170, CEP170B, CEP19, CEP290, CEP295, CEP43, CEP44, CEP68, CEP72, CEP76, CEP78, CEP89, CEP95, CERCAM, CERK, CERKL, CERS1, CES1, CES2, CES4A, CES5A, CETN2, CFAP184, CFAP20,
CFAP221, CFAP263, CFAP418, CFAP47, CFAP52, CFAP65, CFAP74, CFAP91, CFAP95, CFC1, CFC1B, CFDP1, CFH, CFI, CFL1, CFLAR, CGA, CGAS, CGB3, CGB5, CGB7, CGB8, CGN, CGNL1, CGREF1,
CGRRF1, CHAC2, CHAD, CHADL, CHAF1A, CHAMP1, CHAT, CHCHD10, CHCHD2, CHCHD7, CHD1, CHD1L, CHD5, CHD6, CHD7, CHD8, CHD9, CHEK1, CHGA, CHGB, CHI3L1, CHI3L2, CHIC1, CHIC2, CHID1,
CHKB, CHL1, CHM, CHML, CHMP2B, CHMP3, CHMP4A, CHMP4B, CHMP5, CHN1, CHN2, CHODL, CHORDC1, CHP1, CHP2, CHPF, CHPF2, CHPT1, CHRDL1, CHRFAM7A, CHRM1, CHRM2, CHRM3, CHRM4, CHRM5,
CHRNA2, CHRNA3, CHRNA4, CHRNA6, CHRNA7, CHRNB2, CHRNB3, CHST1, CHST10, CHST11, CHST12, CHST15, CHST2, CHST3, CHST4, CHST5, CHST7, CHST8, CHSY1, CHTF18, CHTOP, CHURC1, CIAO2A, CIAO3, CIAPIN1,
CIB1, CIB2, CIC, CIDEA, CIDEC, CILP2, CIMAP3, CIMIP2A, CINP, CIP2A, CIPC, CIRBP, CISD1, CISD3, CIT, CITED1, CKB, CKM, CKMT1A, CKMT1B, CKMT2, CKS1B, CLASP1, CLASP2, CLCA2,
CLCA4, CLCC1, CLCN4, CLCN6, CLCN7, CLDN11, CLDN12, CLDN17, CLDN2, CLDN5, CLDN9, CLDND1, CLEC10A, CLEC14A, CLEC16A, CLEC18A, CLEC18B, CLEC1A, CLEC4M, CLECL1, CLIC3, CLIC6, CLIP3, CLK1, CLMN,
CLN3, CLN5, CLNK, CLNS1A, CLOCK, CLP1, CLPTM1, CLPX, CLSTN1, CLSTN2, CLSTN3, CLTA, CLTC, CLTCL1, CLU, CLUH, CLUL1, CLVS1, CLVS2, CLXN, CLYBL, CMC4, CMIP, CMKLR2, CMPK1,
CMSS1, CMTM3, CMTM5, CMTM8, CMTR1, CNBP, CNDP1, CNDP2, CNEP1R1, CNGA4, CNIH4, CNKSR2, CNKSR3, CNMD, CNN1, CNN3, CNNM1, CNNM3, CNNM4, CNOT1, CNOT11, CNOT12, CNOT6, CNOT8, CNOT9,
CNP, CNPY3, CNPY4, CNR1, CNR2, CNRIP1, CNST, CNTF, CNTFR, CNTN1, CNTN2, CNTN3, CNTN5, CNTN6, CNTNAP2, CNTNAP3, CNTNAP4, CNTNAP5, CNTROB, COA4, COBL, COBLL1, COG1, COG3, COG4,
COG5, COG6, COG7, COIL, COL18A1, COL1A1, COL20A1, COL21A1, COL22A1, COL23A1, COL24A1, COL27A1, COL4A1, COL5A2, COL9A1, COL9A2, COLEC12, COLGALT2, COMMD1, COMMD2, COMMD5, COMMD6, COMMD7, COMMD9, COMT,
COMTD1, COP1, COPB1, COPE, COPG1, COPS2, COPS3, COPS4, COPS5, COPS8, COPZ1, COQ10A, COQ10B, COQ3, COQ5, COQ6, COQ7, CORO1A, CORO1B, CORO2B, CORO7, CORO7-PAM16, CORT, COTL1, COX10,
COX11, COX14, COX17, COX18, COX20, COX4I1, COX5A, COX6A1, COX6A2, COX6B1, COX6C, COX7A2, COX7B2, COXFA4, CP, CPA2, CPA6, CPAMD8, CPD, CPE, CPEB1, CPEB3, CPEB4, CPED1, CPLANE1,
CPLX1, CPLX2, CPLX3, CPLX4, CPNE1, CPNE2, CPNE3, CPNE4, CPNE5, CPNE6, CPNE7, CPNE8, CPNE9, CPOX, CPS1, CPSF2, CPSF3, CPSF4, CPSF7, CPT1C, CPXM1, CPXM2, CRABP1, CRABP2, CRACR2A,
CRADD, CRAMP1, CRB1, CRB2, CRBN, CRCP, CREB3, CREB3L2, CREB3L3, CREBBP, CREBL2, CREBZF, CREG2, CRELD1, CRELD2, CREM, CRH, CRHBP, CRHR1, CRHR2, CRIM1, CRIPT, CRIPTO, CRMP1, CROCC,
CROT, CRTAC1, CRTAP, CRTC1, CRTC2, CRTC3, CRY1, CRY2, CRYBG3, CRYL1, CRYM, CRYZ, CRYZL1, CS, CSAD, CSDC2, CSDE1, CSE1L, CSF1R, CSGALNACT1, CSK, CSKMT, CSMD1, CSMD2, CSMD3,
CSN3, CSNK1A1, CSNK1D, CSNK1G1, CSNK1G3, CSPG5, CSPP1, CSRNP2, CSRNP3, CSRP1, CST3, CST9L, CSTF2T, CSTF3, CSTPP1, CTBP1, CTBS, CTC1, CTCF, CTDNEP1, CTDSPL, CTDSPL2, CTF1, CTIF, CTNNA1,
CTNNA2, CTNNAL1, CTNNB1, CTNNBIP1, CTNND1, CTNND2, CTSA, CTSB, CTSC, CTSF, CTSV, CTTNBP2NL, CTU1, CTU2, CTXN1, CTXN2, CTXN3, CUL2, CUL3, CUL4B, CUL9, CUX1, CUX2, CUZD1, CWC22,
CWF19L1, CX3CL1, CX3CR1, CXCL11, CXCL12, CXCR2, CXCR3, CXCR4, CYB561, CYB561A3, CYB561D1, CYB5D1, CYB5D2, CYB5R5, CYBA, CYBB, CYBC1, CYBRD1, CYC1, CYCS, CYFIP2, CYGB, CYLD, CYP11A1, CYP17A1,
CYP1A1, CYP26B1, CYP27A1, CYP2D6, CYP2E1, CYP2J2, CYP2U1, CYP46A1, CYP4F11, CYP4X1, CYP51A1, CYP7B1, CYRIA, CYRIB, CYSTM1, CYTH1, CYTH2, CYTH3, CYTH4, CYYR1, CZIB, D2HGDH, DAAM1, DAAM2, DAB1,
DAB2IP, DACH2, DAD1, DAG1, DAGLA, DALRD3, DAND5, DAO, DAOA, DAPK1, DAPK3, DAPL1, DAZAP2, DBF4, DBH, DBI, DBN1, DBNDD1, DBNDD2, DBNL, DBP, DBR1, DCAF1, DCAF11, DCAF12,
DCAF13, DCAF17, DCAF4, DCAF5, DCAF8, DCAKD, DCBLD1, DCDC1, DCDC2, DCHS1, DCHS2, DCLK1, DCLK2, DCLK3, DCTN1, DCTN3, DCTN4, DCTN6, DCUN1D1, DCUN1D4, DCX, DDAH1, DDB1, DDB2, DDHD1,
DDHD2, DDI2, DDIT4, DDIT4L, DDN, DDO, DDOST, DDRGK1, DDTL, DDX1, DDX10, DDX17, DDX19A, DDX19B, DDX23, DDX25, DDX27, DDX28, DDX3X, DDX3Y, DDX41, DDX46, DDX47, DDX5, DDX51,
DDX56, DDX59, DDX60, DEAF1, DECR1, DEDD2, DEFA6, DEFB4A, DEFB4B, DEK, DELE1, DENND1A, DENND1B, DENND2A, DENND2B, DENND3, DENND4A, DENND4B, DENND5A, DENND5B, DEPDC4, DEPDC5, DEPP1, DEPTOR, DERL2,
DESI1, DFFB, DGAT1, DGCR2, DGCR6, DGCR6L, DGCR8, DGKA, DGKB, DGKD, DGKG, DGKH, DGKZ, DGLUCY, DGUOK, DHCR24, DHCR7, DHFR2, DHH, DHPS, DHRS1, DHRS11, DHRS9, DHRSX, DHTKD1,
DHX29, DHX30, DHX32, DHX33, DHX35, DHX36, DHX37, DHX38, DHX40, DHX57, DHX9, DIAPH1, DICER1, DIDO1, DIMT1, DIP2B, DIP2C, DIPK1B, DIPK2A, DIRAS1, DIRAS2, DIS3, DIS3L, DIS3L2, DISC1,
DISP2, DISP3, DIXDC1, DKFZP686D09174.1-001, DKFZP761J1410, DKK1, DKK2, DKK3, DLC1, DLD, DLG1, DLG2, DLG3, DLG4, DLG5, DLGAP1, DLGAP2, DLGAP3, DLGAP4, DLK2, DLL3, DLL4, DLST, DLX1, DLX2,
DLX5, DMAC2L, DMAP1, DMBT1, DMD, DMPK, DMRT1, DMRTC2, DMTF1, DMTN, DMXL2, DNAAF1, DNAAF11, DNAAF19, DNAAF3, DNAAF4, DNAAF5, DNAAF6, DNAH1, DNAH10, DNAH2, DNAH5, DNAH6, DNAH7, DNAH9,
DNAI2, DNAJA1, DNAJA2, DNAJA3, DNAJA4, DNAJB1, DNAJB14, DNAJB2, DNAJB5, DNAJB7, DNAJB9, DNAJC1, DNAJC10, DNAJC11, DNAJC13, DNAJC14, DNAJC15, DNAJC16, DNAJC17, DNAJC19, DNAJC21, DNAJC22, DNAJC24, DNAJC27, DNAJC4,
DNAJC5, DNAJC6, DNAJC9, DNALI1, DNASE2, DND1, DNER, DNLZ, DNM1, DNM1L, DNM2, DNM3, DNMBP, DNMT3A, DNMT3B, DNTTIP2, DOC2A, DOCK10, DOCK11, DOCK3, DOCK4, DOCK5, DOCK6, DOCK7, DOCK8,
DOCK9, DOK1, DOK2, DOK5, DOK7, DOLK, DOLPP1, DOP1A, DOP1B, DOT1L, DPCD, DPF1, DPF3, DPH1, DPH5, DPH6, DPH7, DPM1, DPM2, DPP10, DPP3, DPP6, DPP7, DPPA2, DPT,
DPY19L1, DPY19L3, DPYSL2, DPYSL3, DPYSL4, DPYSL5, DRAM2, DRAXIN, DRC1, DRC11, DRC3, DRC4, DRC8, DRD1, DRD2, DRD3, DRD4, DRD5, DROSHA, DRP2, DSCAM, DSCAML1, DSCC1, DSEL, DST,
DSTN, DSTYK, DTD1, DTHD1, DTNA, DTNB, DTNBP1, DTX1, DTX2, DTX3, DTX4, DTYMK, DUOXA1, DUS1L, DUS4L, DUSP1, DUSP10, DUSP11, DUSP15, DUSP16, DUSP18, DUSP22, DUSP26, DUSP7, DUSP8,
DUT, DVL1, DVL3, DYM, DYNC1H1, DYNC1I1, DYNC1I2, DYNC1LI1, DYNC2H1, DYNC2I2, DYNC2LI1, DYNLL1, DYNLT1, DYNLT3, DYRK1A, DYRK2, DYRK4, DZANK1, DZIP1, DZIP1L, DZIP3, E2F2, E2F6, E5RGE8_HUMAN, E5RJD5_HUMAN,
E7EPS1_HUMAN, E7EQL1_HUMAN, E9PME4_HUMAN, E9PPC7_HUMAN, EAF1, EAPP, EARS2, EBAG9, EBF2, EBF4, EBPL, ECD, ECE1, ECE2, ECEL1, ECH1, ECHDC1, ECHDC2, ECHS1, ECI2, ECPAS, ECRG4, ECSCR, ECT2L, EDA2R,
EDEM3, EDIL3, EDNRA, EDNRB, EED, EEF1A2, EEF1AKMT1, EEF1B2, EEF1D, EEF1E1, EEF2, EEPD1, EFCAB11, EFCAB12, EFCAB14, EFCAB3, EFCAB5, EFCAB6, EFCAB7, EFCC1, EFEMP2, EFHC1, EFL1, EFNA2, EFNA3,
EFNA5, EFNB1, EFNB2, EFNB3, EFS, EFTUD2, EGFL6, EGFL7, EGFLAM, EGLN1, EGLN2, EGR1, EGR2, EGR3, EHBP1, EHD1, EHD2, EHD3, EHD4, EHHADH, EHMT1, EIF1, EIF1AX, EIF1B, EIF2A,
EIF2AK1, EIF2AK2, EIF2AK3, EIF2AK4, EIF2B1, EIF2B2, EIF2B5, EIF3B, EIF3C, EIF3D, EIF3E, EIF3F, EIF3G, EIF3I, EIF3J, EIF3K, EIF3L, EIF3M, EIF4A2, EIF4A3, EIF4B, EIF4E, EIF4E3, EIF4EBP1, EIF4ENIF1,
EIF4G1, EIF4G3, EIF5, EIF5A, EIF5A2, EIF5B, ELAC2, ELAPOR1, ELAPOR2, ELAVL2, ELAVL3, ELAVL4, ELFN2, ELK1, ELK3, ELL, ELMO1, ELMO2, ELMO3, ELMOD1, ELMOD3, ELOA, ELOVL2, ELOVL4, ELOVL5,
ELOVL7, ELP1, ELP3, ELP4, ELP5, EMC1, EMC10, EMC3, EMC4, EMC7, EMID1, EMILIN1, EML1, EML2, EML4, EML5, EMSY, EMX1, EMX2, EN2, ENC1, ENDOG, ENDOU, ENDOV, ENKUR,
ENO1, ENO2, ENOPH1, ENOX2, ENPP2, ENPP4, ENPP6, ENSA, ENTPD1, ENTPD2, ENTPD3, ENTPD4, ENTPD5, ENTPD6, ENTPD7, ENTREP1, ENTREP2, ENTREP3, ENY2, EOGT, EOMES, EP400, EPB41, EPB41L1, EPB41L2,
EPB41L3, EPB41L5, EPC1, EPC2, EPG5, EPHA1, EPHA10, EPHA4, EPHA5, EPHA7, EPHA8, EPHB1, EPHB2, EPHB6, EPHX1, EPHX3, EPHX4, EPM2A, EPM2AIP1, EPN1, EPN2, EPO, EPOR, EPPIN, EPPIN-WFDC6,
EPRS1, EPS15L1, EPS8, EPS8L2, ERAL1, ERAP1, ERAS, ERBB2, ERBB3, ERBB4, ERBIN, ERC1, ERC2, ERCC1, ERCC4, ERCC6L2, ERF, ERG28, ERGIC1, ERGIC3, ERI2, ERI3, ERLEC1, ERLIN1, ERLIN2,
ERMARD, ERMN, ERMP1, ERN1, ERO1B, ERP29, ERP44, ESCO1, ESD, ESM1, ESRRG, ESX1, ESYT1, ESYT2, ESYT3, ETF1, ETFB, ETFBKMT, ETFRF1, ETNK1, ETNPPL, ETS2, ETV1, ETV3, ETV3L,
ETV4, ETV7, EVA1C, EVC, EVI2A, EVI5, EVI5L, EVL, EVPL, EWSR1, EXD1, EXD2, EXD3, EXOC2, EXOC3, EXOC4, EXOC5, EXOC6, EXOC6B, EXOC7, EXOG, EXOSC1, EXOSC3, EXOSC7, EXPH5,
EXT1, EXT2, EXTL2, EXTL3, EYA2, EYA3, EYA4, EZH1, EZH2, F11R, F13A1, F2, F8, F8A3, F8WBD0_HUMAN, F8WCA3_HUMAN, FAABTP, FAAH, FAAP100, FAAP20, FABP3, FABP6, FABP7, FADS1, FADS2,
FADS6, FAF1, FAF2, FAIM, FAIM2, FAM107A, FAM107B, FAM110A, FAM110B, FAM111A, FAM120A, FAM120B, FAM120C, FAM131B, FAM133B, FAM13A, FAM156A, FAM156B, FAM161A, FAM162A, FAM163A, FAM168B, FAM169A, FAM170A, FAM171A1,
FAM171B, FAM174A, FAM174B, FAM180B, FAM184A, FAM185A, FAM186B, FAM187B, FAM193B, FAM194C, FAM20A, FAM20B, FAM20C, FAM234A, FAM234B, FAM241A, FAM32A, FAM3A, FAM3C, FAM76B, FAM81B, FAM89B, FAM8A1, FAM90A1, FAN1,
FANCB, FANCF, FANCI, FANCL, FANCM, FARP1, FARP2, FARS2, FARSB, FASN, FASTK, FASTKD1, FASTKD2, FASTKD3, FASTKD4, FASTKD5, FAT2, FAT3, FAT4, FAXC, FAXDC2, FBF1, FBH1, FBLIM1, FBLN1,
FBLN7, FBN3, FBRSL1, FBXL15, FBXL16, FBXL2, FBXL4, FBXL5, FBXL7, FBXO11, FBXO15, FBXO2, FBXO21, FBXO22, FBXO25, FBXO3, FBXO33, FBXO38, FBXO39, FBXO4, FBXO40, FBXO44, FBXO8, FBXO9, FBXW11,
FBXW2, FBXW5, FBXW7, FBXW8, FCGRT, FCHO1, FCHO2, FCSK, FDFT1, FDX2, FDXR, FEM1B, FEM1C, FER, FERMT1, FES, FETUB, FEV, FEZF1, FEZF2, FFAR3, FGA, FGD1, FGD3, FGD5,
FGD6, FGF1, FGF10, FGF11, FGF12, FGF13, FGF14, FGF17, FGF19, FGF20, FGF22, FGF5, FGF7, FGFBP3, FGFR1, FGFR1OP2, FGFR2, FGFR3, FGFR4, FGFRL1, FGGY, FGR, FH, FHIP1B, FHIT,
FHL1, FHOD3, FIBCD1, FIBIN, FIBP, FICD, FIG4, FIGLA, FILIP1, FIP1L1, FITM2, FIZ1, FKBP10, FKBP15, FKBP1B, FKBP5, FKBP7, FKBP9, FKRP, FKTN, FLACC1, FLAD1, FLI1, FLII, FLNB,
FLRT1, FLRT2, FLRT3, FLT3LG, FLVCR2, FLYWCH1, FMC1, FMN1, FMN2, FMNL1, FMNL2, FMNL3, FMO1, FMO3, FMO5, FMOD, FMR1, FN1, FN3K, FN3KRP, FNBP1, FNBP1L, FNBP4, FNDC1, FNDC3A,
FNDC5, FNDC7, FNDC9, FNIP1, FNIP2, FOCAD, FOLH1, FOLR2, FOSB, FOXD4L1, FOXE1, FOXG1, FOXJ1, FOXJ3, FOXN4, FOXP2, FOXR1, FOXRED1, FOXRED2, FRA10AC1, FRAS1, FRMD3, FRMD4A, FRMD4B, FRMD5,
FRMD6, FRMPD1, FRMPD2, FRMPD3, FRMPD4, FRS2, FRS3, FRYL, FSAF1, FSCB, FSCN1, FSCN3, FSD1, FSTL1, FSTL4, FSTL5, FTH1, FTL, FTMT, FTO, FTSJ1, FUBP1, FUBP3, FUCA2, FUNDC1,
FUNDC2, FUT1, FUT8, FUT9, FXN, FXR2, FXYD1, FXYD6, FYB1, FYRD1, FYTTD1, FZD3, FZR1, G2E3, G3BP2, G6PC2, GAB1, GAB2, GAB3, GABARAP, GABARAPL1, GABARAPL2, GABBR2, GABRA1, GABRA2,
GABRA3, GABRA4, GABRA5, GABRA6, GABRB1, GABRB2, GABRB3, GABRD, GABRE, GABRG1, GABRG2, GABRG3, GABRR1, GAD1, GADD45B, GADD45G, GADL1, GAGE2D, GAL, GAL3ST3, GAL3ST4, GALC, GALK1, GALM, GALNT1,
GALNT10, GALNT11, GALNT13, GALNT15, GALNT16, GALNT17, GALNT18, GALNT2, GALNT4, GALNT8, GALNT9, GALNTL6, GALR1, GALR2, GAMT, GAN, GANAB, GAP43, GAPDH, GAPT, GAPVD1, GAREM2, GARIN2, GARNL3, GARS1,
GART, GAS2, GAS2L1, GAS7, GASK1A, GASK1B, GATA2, GATAD1, GATAD2A, GATAD2B, GATC, GATD1, GATD3, GATM, GBA2, GBGT1, GBP2, GBP3, GBP4, GBP5, GBX2, GCA, GCAT, GCC1, GCC2,
GCH1, GCLC, GCLM, GCM2, GCN1, GCNA, GCNT2, GCNT3, GDA, GDAP1, GDE1, GDF11, GDF5, GDF6, GDI1, GDI2, GDNF, GDPD1, GDPD2, GDPD5, GEM, GEMIN2, GEMIN5, GEMIN8, GEN1,
GET3, GFAP, GFI1B, GFM2, GFOD1, GFRA1, GFRA2, GFRA3, GGA1, GGA2, GGA3, GGCX, GGPS1, GGT5, GGTLC1, GH1, GHITM, GHRHR, GHSR, GIGYF2, GIMAP1, GIN1, GINS2, GIPC1, GIT1,
GJA1, GJB1, GJB3, GJB6, GJC2, GJC3, GK, GK2, GK5, GLB1L, GLCE, GLDC, GLE1, GLG1, GLI3, GLIPR1L2, GLIPR2, GLIS2, GLMP, GLO1, GLOD4, GLRA2, GLRA3, GLRB, GLRX,
GLS, GLS2, GLT1D1, GLTP, GLUD1, GLUL, GLYR1, GM2A, GMDS, GMEB2, GMFB, GMFG, GMIP, GMPPB, GMPR2, GNA12, GNA13, GNA14, GNAI1, GNAI2, GNAL, GNAO1, GNAQ, GNAS, GNAZ,
GNB1, GNB1L, GNB2, GNB3, GNB4, GNB5, GNE, GNG10, GNG12, GNG13, GNG2, GNG3, GNG4, GNG5, GNG7, GNPAT, GNPDA1, GNPDA2, GNPTAB, GNPTG, GNRH1, GNRHR, GOLGA2, GOLGA4, GOLGA7B,
GOLGA8A, GOLGA8B, GOLT1B, GON4L, GOPC, GORASP1, GOT1, GOT2, GP1BB, GPAM, GPAT2, GPAT3, GPATCH11, GPATCH3, GPATCH8, GPBP1, GPC1, GPC2, GPC4, GPC5, GPC6, GPCPD1, GPD1L, GPD2, GPHA2,
GPHN, GPI, GPIHBP1, GPKOW, GPM6A, GPM6B, GPNMB, GPR107, GPR108, GPR12, GPR132, GPR139, GPR148, GPR153, GPR155, GPR156, GPR158, GPR161, GPR162, GPR17, GPR173, GPR174, GPR176, GPR179, GPR180

Term: nervous system
The nervous system is essentially a biological information highway, and is responsible for controlling all the biological processes and movement in the body, and can also receive information and interpret it via electrical signals which are used in this nervous system. It consists of the Central Nervous System (CNS), essentially the processing area and the Peripheral Nervous System which detects and sends electrical impulses that are used in the nervous system.
Identifier: BTO:0001484
Parent terms: part of whole body
Child terms with annotated genes: central nervous system (8459); ganglion (882); nerve (33); neuron (28); peripheral nervous system (188); autonomic nervous system (1)
